Compound: 9-HEXADECENOIC ACID
Species: Homo sapiens
Database: DSigDB
Evidence: PubChem bioassay activity

Targets (1):
- ESR1 (estrogen receptor 1): Potency 30.669 uM
